GO term: P-type monovalent copper transporter activity
Species: Canis lupus familiaris
Database: Gene Ontology annotations
Description: Enables the transfer of a solute or solutes from one side of a membrane to the other according to the reaction: ATP + H2O + Cu+(in) = ADP + phosphate + Cu+(out).
Identifier: GO:0140581
Parent terms: is a copper ion transmembrane transporter activity; is a P-type ion transporter activity; is a ATPase-coupled monoatomic cation transmembrane transporter activity
Aspect: molecular function
Evidence codes: IBA biological aspect of ancestor; IEA electronic annotation

Genes annotated directly (2):
- ATP7A (ATPase copper transporting alpha): enables, IEA; IBA
- ATP7B (ATPase copper transporting beta): enables, IEA
